Organism: Danio rerio
Source: Alliance of Genome Resources disease annotations
Evidence codes: IEA electronic annotation; TAS traceable author statement

Associated genes (4):
- ncoa1 (nuclear receptor coactivator 1): implicated via orthology, IEA based on Ncoa1 (Mmu)
- thraa: implicated via orthology, IEA based on Thra (Mmu)
- thrb: implicated via orthology, IEA based on THRB (Hsa); IEA based on THRB (Hsa), Thrb (Mmu) | implicated, TAS PMID:26802880
- thrab: implicated via orthology, IEA based on Thra (Mmu)

Disease: thyroid hormone resistance syndrome
An inherited autosomal recessive trait, characterized by peripheral resistance to THYROID HORMONES and the resulting elevation in serum levels of THYROXINE and TRIIODOTHYRONINE. This syndrome is caused by mutations of gene THRB encoding the THYROID HORMONE RECEPTORS BETA in target cells. HYPOTHYROIDISM in these patients is partly overcome by the increased thyroid hormone levels.
Identifier: DOID:11633
Synonyms: generalized resistance to thyroid hormone; generalized thyroid hormone resistance; GRTH; GTHR; Refetoff DeWind DeGroot syndrome; Refetoff syndrome
Parent terms: is a hypothyroidism; is a syndrome; is a hyperthyroxinemia
